BBS1 (Homo sapiens): relations recorded in curated interaction databases

BBS1 interacts with ACTB (IntAct) [PMID 18000879]; ALDOB (IntAct/BioGRID) [PMID 18000879]; ANKRD26 (IntAct) [PMID 27107012]; APEX1 (BioGRID) [PMID 28986522]; ARFGAP2 (BioGRID) [PMID 33961781]; ARHGAP18 (BioGRID) [PMID 33961781]; ARK2N (BioGRID) [PMID 33961781]; ARL6 (IntAct/DIP) [PMID 20603001, 22139371, 25402481]; AVIL (IntAct/BioGRID) [PMID 28514442, 33961781]; BBIP1 (IntAct) [PMID 22500027]; BBS10 (DIP) [PMID 20080638]; BBS12 (IntAct/DIP) [PMID 20080638]; BBS2 (IntAct/DIP/BioGRID) [PMID 17574030, 20080638, 22500027, 27173435, 28514442, 33961781]; BBS4 (IntAct/DIP/BioGRID) [PMID 17574030, 19081074, 20080638, 22500027, 27173435, 28514442 and 1 more]; BBS5 (IntAct/DIP/BioGRID) [PMID 17574030, 20080638, 22500027, 27173435, 28514442, 33961781]; BBS7 (IntAct/DIP/BioGRID) [PMID 17574030, 20080638, 22500027, 27173435, 28514442, 33961781]; BBS9 (IntAct/DIP/BioGRID) [PMID 17574030, 20080638, 22500027, 27173435, 28514442, 29039417 and 1 more]; BHMT (IntAct/BioGRID) [PMID 18000879]; BTF3L4 (BioGRID) [PMID 33961781]; C2CD3 (IntAct) [PMID 24997988]; CAB39 (BioGRID) [PMID 33961781]; CALCA (IntAct/BioGRID) [PMID 18000879]; CCDC28B (IntAct/DIP) [PMID 16327777]; CCDC43 (BioGRID) [PMID 33961781]; CCT2 (DIP) [PMID 20080638].
BBS1 interacts with CCT3 (DIP) [PMID 20080638]; CCT4 (DIP) [PMID 20080638]; CEP290 (IntAct) [PMID 25552655]; CHMP1A (BioGRID) [PMID 33961781]; CIB1 (BioGRID) [PMID 33961781]; CLUAP1 (IntAct/BioGRID) [PMID 27173435]; CMSS1 (BioGRID) [PMID 33961781]; CWF19L1 (BioGRID) [PMID 33961781]; CYRIB (BioGRID) [PMID 33961781]; DARS2 (IntAct/BioGRID) [PMID 27173435]; DCTN1 (IntAct/BioGRID) [PMID 18000879, 32814053]; DPP3 (IntAct/BioGRID) [PMID 28514442, 33961781]; DTYMK (BioGRID) [PMID 33961781]; EEF1A1 (IntAct/BioGRID) [PMID 18000879]; EIF3A (IntAct/BioGRID) [PMID 18000879]; EIF3J (BioGRID) [PMID 33961781]; EIPR1 (BioGRID) [PMID 26186194]; EMILIN1 (BioGRID) [PMID 33961781]; ENAH (BioGRID) [PMID 33961781]; ENSA (BioGRID) [PMID 33961781]; EPAS1 (IntAct/BioGRID) [PMID 18000879]; EXOC7 (IntAct/BioGRID) [PMID 18000879]; FBXW5 (BioGRID) [PMID 33961781]; FHOD1 (IntAct/BioGRID) [PMID 18000879]; FKBP5 (BioGRID) [PMID 33961781].
BBS1 interacts with FLOT1 (IntAct) [PMID 18000879]; FTL (BioGRID) [PMID 33961781]; GATC (BioGRID) [PMID 33961781]; GLIS2 (BioGRID) [PMID 24500717]; HAVCR2 (BioGRID) [PMID 33961781]; HSCB (IntAct/BioGRID) [PMID 18000879]; HSPA8 (IntAct/BioGRID) [PMID 28514442]; IARS2 (IntAct/BioGRID) [PMID 28514442, 33961781]; IFT43 (IntAct/BioGRID) [PMID 28514442, 33961781]; IQCB1 (IntAct) [PMID 25552655]; KEAP1 (BioGRID) [PMID 19615732]; KIFBP (IntAct/BioGRID) [PMID 28514442, 33961781]; KRT18 (IntAct/BioGRID) [PMID 18000879]; LIG1 (BioGRID) [PMID 33961781]; LZTFL1 (IntAct/BioGRID) [PMID 26186194, 27173435, 28514442, 33961781]; MCTS1 (BioGRID) [PMID 33961781]; MESD (BioGRID) [PMID 33961781]; MKKS (DIP) [PMID 20080638]; NAA25 (BioGRID) [PMID 33961781]; NME3 (BioGRID) [PMID 33961781]; NUDC (IntAct) [PMID 25036637]; NUDCD3 (IntAct) [PMID 25036637]; OMD (IntAct/BioGRID) [PMID 28514442, 33961781]; OSBPL10 (BioGRID) [PMID 19615732]; PARK7 (IntAct/BioGRID) [PMID 18000879, 21097510, 32814053].
BBS1 interacts with PARN (BioGRID) [PMID 33961781]; PAX2 (IntAct/BioGRID) [PMID 18000879]; PBK (BioGRID) [PMID 33961781]; PCBD1 (BioGRID) [PMID 33961781]; PCM1 (IntAct) [PMID 17574030, 18000879]; PDCD10 (BioGRID) [PMID 33961781]; PDCD2 (BioGRID) [PMID 33961781]; PDRG1 (BioGRID) [PMID 33961781]; PICALM (BioGRID) [PMID 33961781]; PPM1M (BioGRID) [PMID 33961781]; PPP1R12A (BioGRID) [PMID 33961781]; PPP1R12B (BioGRID) [PMID 33961781]; PPP4R1L (BioGRID) [PMID 33961781]; PRC1 (BioGRID) [PMID 31586073]; PRIM2 (BioGRID) [PMID 33961781]; PRKCSH (BioGRID) [PMID 26186194]; PRPS2 (BioGRID) [PMID 33961781]; PSME1 (BioGRID) [PMID 33961781]; PTGES3 (BioGRID) [PMID 33961781]; PUS7 (BioGRID) [PMID 33961781]; RAB3IP (IntAct/DIP) [PMID 17574030, 20308558]; RAB8A (IntAct/BioGRID) [PMID 27173435]; RGS10 (BioGRID) [PMID 33961781]; RNF126 (IntAct/BioGRID) [PMID 27173435]; ROCK1 (BioGRID) [PMID 33961781].
BBS1 interacts with ROCK2 (BioGRID) [PMID 33961781]; RPS6KA2 (BioGRID) [PMID 31678930]; RTF2 (BioGRID) [PMID 33961781]; SBDS (BioGRID) [PMID 33961781]; SBNO1 (BioGRID) [PMID 33961781]; SF3B3 (BioGRID) [PMID 33961781]; SHTN1 (BioGRID) [PMID 33961781]; SLK (BioGRID) [PMID 33961781]; SNX29 (BioGRID) [PMID 33961781]; SOHLH1 (BioGRID) [PMID 33961781]; SRP19 (BioGRID) [PMID 33961781]; STK24 (BioGRID) [PMID 33961781]; STK26 (BioGRID) [PMID 33961781]; TCP1 (DIP) [PMID 20080638]; TERF2IP (BioGRID) [PMID 33961781]; TM4SF20 (IntAct) [PMID 18000879]; TOMM34 (BioGRID) [PMID 33961781]; TRIM44 (IntAct/BioGRID) [PMID 28514442, 33961781]; TRIP10 (BioGRID) [PMID 33961781]; TSFM (BioGRID) [PMID 33961781]; TSPAN7 (BioGRID) [PMID 18000879]; TTC8 (IntAct/DIP/BioGRID) [PMID 17574030, 20080638, 22500027, 27173435, 28514442, 33961781]; UBE3A (BioGRID) [PMID 33961781]; UBLCP1 (BioGRID) [PMID 33961781]; VRK1 (BioGRID) [PMID 33961781].
BBS1 interacts with VWA5A (BioGRID) [PMID 33961781]; WBP4 (BioGRID) [PMID 33961781]; WDR53 (BioGRID) [PMID 26186194, 33961781]; XRCC4 (BioGRID) [PMID 33961781].
BBS1 is in a complex with BBIP1 (IntAct/CORUM) [PMID 14681455, 17574030, 19081074, 19549489, 20080638, 22500027 and 2 more]; BBS2 (IntAct/CORUM) [PMID 14681455, 17574030, 19081074, 19549489, 20080638, 22500027 and 2 more]; BBS4 (IntAct/CORUM) [PMID 14681455, 17574030, 19081074, 19549489, 20080638, 22500027 and 3 more]; BBS5 (IntAct/CORUM) [PMID 14681455, 17574030, 19081074, 19549489, 20080638, 22500027 and 3 more]; BBS7 (IntAct/CORUM) [PMID 14681455, 17574030, 19081074, 19549489, 20080638, 22500027 and 2 more]; BBS9 (IntAct/CORUM) [PMID 14681455, 17574030, 19081074, 19549489, 20080638, 22500027 and 2 more]; PKD1 (CORUM) [PMID 24939912]; TTC8 (IntAct/CORUM) [PMID 14681455, 17574030, 19081074, 19549489, 20080638, 22500027 and 3 more].